sodium ion transmembrane transporter activity (GO:0015081)
Caenorhabditis elegans, WormEnrichr library GO Molecular Function 2018

Set type: genes annotated to a Gene Ontology molecular function

Genes (24):
abts-1 B0303.11 catp-1 catp-2 catp-3 catp-4 eat-6 flr-1 ncx-4 ncx-5 nhx-1 nhx-2 nhx-3 nhx-4 nhx-5 nhx-6 nhx-8 nhx-9 nkb-1 nkb-2 nkb-3 nkcc-1 pbo-4 tmc-1
